regulation of cellular response to hypoxia
Danio rerio, Gene Ontology annotations

Any process that modulates the frequency, rate or extent of cellular response to hypoxia.

Identifier: GO:1900037
Synonyms: regulation of cellular response to hypoxic stress; regulation of cellular response to lowered oxygen tension
Parent terms: is a regulation of cellular response to stress
Regulates: regulates cellular response to hypoxia
Child terms with annotated genes: negative regulation of cellular response to hypoxia (2)
Aspect: biological process
Evidence codes: IMP mutant phenotype

Genes annotated directly (1):
- slc38a9 (solute carrier family 38 member 9): acts upstream of or within, IMP PMID:35457018

Further genes annotated to more specific terms (2):
ndrg1a, hyou1
